Organism: Homo sapiens
Source: Enrichr library Rummagene transcription factors
Set type: gene sets mined from supplementary tables of open-access papers
Resource: https://rummagene.com/

Genes (165):
ABCE1 ACP1 AIMP2 APEX1 C1QBP CAD CANX CBX3 CCNA2 CCT2 CCT3 CCT4 CCT5 CCT7 CDC20 CDC45 CDK2 CDK4 CLNS1A CNBP COPS5 COX5A CSTF2 CUL1 CYC1
DDX18 DDX21 DEK EEF1B2 EIF1AX EIF1AY EIF2S1 EIF2S2 EIF3B EIF3D EIF3J EIF4E EIF4G2 EIF4H ETF1 EXOSC7 FBL G3BP1 GLO1 GNL3 GOT2 GSPT1 HDAC2 HDDC2 HDGF
HNRNPA1 HNRNPA1L2 HNRNPA1L3 HNRNPA2B1 HNRNPA3 HNRNPD HNRNPR HPRT1 IFRD1 ILF2 IMPDH2 KPNA2 KPNB1 LDHA LSM2 LSM7 MAD2L1 MCM2 MCM4 MCM6 MCM7 MRPL23 MRPL9 MRPS18B NAP1L1
NCBP1 NCBP2 NCBP2L NDUFAB1 NHP2 NME1 NOLC1 NOP16 NOP56 NPM1 ODC1 ORC2 PA2G4 PABPC1 PABPC3 PABPC4 PCBP1 PCNA PGK1 PHB1 PHB2 POLD2 POLE3 PPIA PPM1G
PRDX4 PRPF31 PRPS2 PSMA1 PSMA2 PSMA4 PSMA7 PSMB3 PSMC4 PSMC6 PSMD14 PSMD3 PSMD7 PSMD8 PTGES3 PWP1 RACK1 RAN RANBP1 RFC4 RNPS1 RRM1 RRP9 RSL1D1 RUVBL2
SERBP1 SET SETSIP SF3B3 SLC25A3 SMARCC1 SNRPA SNRPA1 SNRPB2 SNRPD2 SNRPD3 SNRPG SNRPGP15 SRM SRPK1 SRSF1 SRSF2 SRSF3 SRSF7 SSB SSBP1 STARD7 SYNCRIP TARDBP TCP1
TFDP1 TFDP3 TOMM70 TRIM28 TUFM UBA2 UBE2E1 UBE2L3 UBE2L5 VBP1 VDAC1 VDAC3 XPOT XRCC6 YWHAQ

Set: PMC9279158-41588 2022 1100 MOESM3 ESM.xlsx-Supplementary Table 2-HALLMARK MYC TARGETS V1 MYC
Study: PMC9279158
